microRNA set: En2
Species: Mus musculus
Database: miEAA, miRTarBase mature

microRNAs (5):
mmu-miR-15a-5p mmu-miR-17-5p mmu-miR-340-5p mmu-miR-669f-3p mmu-miR-9-5p
